# B cells, Large vessels

Organism: Mus musculus
Source: singleCellBase
Tissue: Large vessels

Markers, PMID 32166394 (2):
Cd79b, Cd79a

Papers: Cellular and Molecular Life Sciences
